Factor: LMNB1 (lamin B1)
Organism: Homo sapiens
Source: ChIP-Atlas target genes
Method: ChIP-seq peaks within 1 kb of the transcription start site, averaged over public experiments; at most 1,000 genes are listed

Genes ranked by mean peak score (1000):
MTRNR2L2 MTRNR2L8 USP17L5 USP17L30 USP17L29 USP17L28 USP17L27 USP17L26 USP17L25 USP17L24 NME8 SNX16 CYP4F11 H3C15 H3C14 HLA-F RGPD1 RGPD2 NEXN SMARCD2 SCARF2 MTRNR2L9 SQSTM1 TBX1 LMNA
SYT15 LOC102724951 LOC102724843 LOC102724219 SLC6A5 CAPS2 EPS15 LMNB1 AIF1L CTXND1 CASZ1 FHOD3 NPHS2 AIFM3 C12orf76 CLPB SYT7 MRPS31 TMEM8B FAM221B LINGO1 NLRC5 EML6 LOC389831 ZCCHC4
KANSL3 MAML3 ZNF609 DMAP1 ASAP2 INO80C KDSR USP3 LOC102724488 KRT36 HIVEP3 PAXBP1 NUF2 PLXNA4 KCNA2 NALF1 CHN1 ALKBH3 FRA10AC1 MARK1 PLAC9 RGPD6 TGFB1I1 PDSS2 TGFBI
MEGF11 LGR6 CTAGE8 CTAGE4 PGK1 MDFI INTS10 ANK3 CYP4X1 AVPR1B MT1H DPYSL5 TPM1 E2F6 PARP2 TTBK1 KCNK3 ADGRL1 TMEM176B TMEM176A WDR11 ARHGEF28 TMEM170B TMEM121B PLEKHG5
PSKH2 CLEC18A NTNG2 TNFRSF21 OTOP1 MED23 CCDC185 NAV1 INSYN1 MTRNR2L10 MCOLN3 MFAP2 F3 LAD1 THPO SNX31 CHRD UACA PFN2 MT1M C3orf70 RRAGD MGRN1 GJB3 TANC1
MYO5C ALG10B NRCAM TSPEAR CA7 FIBCD1 MRPL3 JHY ZBTB7C GBX1 THBS4 TMEM178A GGTLC3 DNAH2 EYA2 LYSMD3 PHLDA1 DST FN1 WNT16 MFAP3L DKK1 SCUBE3 POMC PELO
NBN ITGA1 H4C15 H4C14 RPIA ITGB1BP1 CPSF3 WDR24 PGM5 IFNLR1 STK17B KCNN1 UBB SERPINF2 PROM1 TMEM59L RGL1 ARPC5 HCK PPIP5K2 MTRNR2L6 GIN1 OSBPL1A FAM171B ANKRD29
TMEM114 FRZB PURG NT5C1A AKT3 PCOLCE2 TJP3 RPS7 PKP1 ITGB3BP IMMP1L ELP4 EFCAB7 COX18 PRLR CKS2 FERMT1 SCUBE2 FAM131B DUSP15 PLA2G7 TUT7 MTUS1 FRMD6 CLIC5
USP30 NOTCH2 H1-2 GABRD CDH6 LNPEP HNRNPA1L2 MT1G YTHDF3 MME DYNLT2 HES5 ERMARD WWOX MOS SLC60A1 CALM2 TNPO1 LRP2 KMT2C CCDC91 CBLB MT1E PABPC3 POFUT3
CACNG7 BMP6 PDE4D NBPF1 SDR39U1 NABP1 STX16 THBS1 WNT6 SCARA3 MYL12A CCDC3 MCL1 GHITM SCML1 IRF5 HOXD8 ZNF165 SSBP1 GASK1A STX18 CLDN1 TNFAIP8 TDRD7 SSBP2
PPP6R1 POLR2M PAQR5 NPTX1 ISOC1 DENND2A CPVL CENPW ATF3 MRPL28 DESI2 CBX4 PEX3 MEMO1 FRAS1 ADAT2 PRSS23 SNCA KIF25 CRCT1 VAT1L ZNF322 RBM7 NCOA7 H3C2
PABIR1 DMAC1 C11orf71 RBP1 NKAIN1 H2BC18 TNFRSF11B NSA2 GFM2 COLEC10 BIRC2 TBX5 SHQ1 PSD2 LSM5 BICDL2 STX5 HTR1D CABP7 PRMT2 RFX6 DCAF10 ZNG1F ZNG1E ZNG1C
SLC44A3 ASPH NOAZFP TICAM2 PRDM1 PCDH18 NDFIP2 MFAP3 MCM3 KIF14 GEMIN8 FAM114A2 ANK1 CLK4 NDUFS3 KBTBD4 PLEKHM3 NCSTN COPS7B COPA CNKSR3 AAR2 TMF1 YWHAB ME3
DDX10 WLS MMAA CHN2 GTF2A1 FSTL1 COL1A2 CCDC88A NCMAP SYNRG RETREG1 AREG TGFBR2 STARD13 POLR1F NBEA MARCHF7 HIF1A ELL2 DUX4 CPNE4 CFAP206 CCNH CCDC71L RPS29
KLF7 DNAJC10 CCN1 BAG2 TUSC1 PGGT1B TBC1D7-LOC100130357 TBC1D7 RAPH1 NPAS4 DAB1 ZNF391 TMEM179B SHPRH PROSER1 NHLRC3 KCNH1 EFNA2 SESN1 CFTR CEP57L1 CCN2 BEND6 AGO3 UCP1
THOC3 CCDC7 WDR26 TRPC3 PCSK9 MRPL16 GRIK1 TRAF6 TEX10 SUCO RAG1 RAB11FIP2 LIMS2 INTS12 GSTCD FILIP1L AMPH EPHB2 CDK5RAP1 XRN2 NDUFC2-KCTD14 NDUFC2 RAB18 POC5 CABYR
ANTXR2 ADAM19 ETV7 ZNF622 TARS1 SGIP1 PTPN14 OTUD7B GTF3C3 CD38 POLDIP3 LRIG3 KLLN FER DCAF8 USP15 SLX9 ZFYVE27 FYRD1 SNAI2 AGK RPS4X RBBP5 PRKCZ MRPS11
MRPL46 C11orf96 ADGRL2 ZNF397 TNKS RNF146 PELI2 PABPC1 NEDD1 MTF2 MRPS30 MRE11 HSF2 HLA-DRB5 GUF1 GLT8D2 EXOC1 DDX18 CRH CCNG1 ATP9B ANKRD49 ALG10 USPL1 SCYL3
HMGB1 CSTF2T CORO6 ATP6V1B2 ATG5 PANX1 FLOT1 SPSB1 MARS2 LRRTM1 CTSC SNRPB PPP3R1 DZIP3 CR1L CIP2A CDC50A TATDN3 STC1 RBKS PLK2 NSL1 MMP2 HPS5 GTF2H1
BABAM2 SELENOT SACS POLR2J3 DCP1A ASF1A RBPMS QSER1 KIF7 GIMAP8 BOC ZNF35 RXRG RPS3 MTRNR2L1 GTF2B DIAPH3 ZSCAN30 ZC3H15 WDFY2 TRIM68 TMED7-TICAM2 TMED7 TIMMDC1 TBC1D19
TANK SREK1IP1 SLC25A24 SECISBP2L SECISBP2 SDCBP RPGRIP1L RNF6 RGS2 PIP4P2 PIGF MTPN MRPL44 LUZP6 ITPRID2 FTO CWC27 CRIPT CDK1 CAMK2D ASH1L SETD7 MBNL1 DTWD2 CEP192
TSPAN31 TMEM237 SPARC PDCD6IP NT5E NFKBIZ ISLR2 IGFBPL1 HTR5A H4C2 H2BC15 H2AC15 UBE3A SUPT7L SLC4A1AP RFX3 KPNA4 DUSP6 ACAN UTS2B LOX KAT7 GNAL FZD3 FBLIM1
CCDC50 STAM2 PLAU PGRMC2 PBX3 ZNF326 ROPN1 RBM45 PICALM ANGEL2 C18orf21 TRIM23 TRAPPC13 STAMBPL1 SLC39A10 SHLD3 SEC61A1 PRKRA PJVK EBNA1BP2 CYP2R1 CFAP57 ZDHHC6 WASHC3 VTI1A
TTC23 TLL2 TFB1M SPATA9 SLC35B3 SLC25A36 SKAP2 SGO2 SGO1 SEL1L RHOBTB3 RERG RBMS1 PTGFR PPME1 OSTC MTMR9 MACROH2A2 LRRCC1 LRRC28 LMAN1 KLHL9 KIAA1586 FAM174A ESD
DNAJC24 DCDC1 C2CD3 ASNSD1 ASDURF PSMA5 LCORL CDADC1 ATR ARID1A ZNF248 VIPAS39 UBLCP1 GSTO1 CNIH3 ARHGEF10L AHSA1 ZNF24 SNCAIP SHC3 KCNIP1 HOXD9 COQ8A ATG16L1 ZSCAN12
TIPRL TBC1D23 MTREX IL6ST DHX29 ATF2 SLC26A5 OPA1 METTL18 CACNG6 FIRRM USP38 NPAT NKD1 MBD4 KIF26B KDM4A IFT122 FRY BPGM ATM TOMM34 RIMS2 NUP35 NRG1
INTS13 FGFR1OP2 TRHDE SPATA1 SNX13 POLR2C MED7 MAT2A LURAP1L ITSN1 GNG5 GLP1R FRS2 CRYZL1 VPS39 TRPS1 TRDMT1 TRAPPC2 TMTC1 STPG2 SPCS3 SPATA7 SMC2 PRKACB PMAIP1
PIAS1 PDE11A OFD1 NDUFV2 MTBP MRPL13 MNAT1 MMUT MIER1 LSM6 LCA5 KBTBD3 HPF1 GTF2A2 FBXO8 FBXO48 ZBED11 ELMOD2 EID1 DAZAP2 CRB1 CETN3 CEP44 CENPQ CCDC34
C1orf74 APLF AHR AHI1 AASDHPPT ZNF669 ZNF451 NUDCD3 GRAMD2B FKTN EXOG ARFGEF3 WDPCP TMEM243 SYNJ1 MDH1 LHFPL3 ACTA2 XPC SDAD1 PMPCB LSM3 LIMS1 HOXD4 GOSR2
CRYBG3 COPB1 ATXN1 ADSS2 ZDHHC20 ZDHHC13 VPS13B JUP H1-4 FRYL EMX1 DOK7 CALU ZNF420 SS18 SLC35H1 SBF2 PHACTR1 MOV10 GPM6A GPATCH2L DR1 SETD5 SCFD2 PRCC
HERC4 EGLN1 COL9A3 CNTN2 SERP1 MSMO1 KANK1 ETS1 EIF2A DDX1 DCBLD2 ZNG1B UBR4 TXNDC16 SH3YL1 RPLP1 NRP1 NOX4 NCAPG M6PR KLRG1 IRF8 GPR137C FOCAD CHIC2
CD44 ACP1 XRCC4 VRK2 UFL1 TTLL7 TRMT5 TMEM167A TCAIM TACC2 SPATA17 SLC38A6 SCN9A SCN7A RWDD1 RBM48 RAB23 PRKG2 PHACTR2 PEX2 PEX1 PDE4B NUDCD1 NFE2L2 NDUFA9
MTRF1L MTHFD2L ING3 IL1RAP H4C6 GPATCH2 DYNC1I2 DERA CYB5R4 CHORDC1 CCDC39 CCDC181 C1GALT1 BICC1 BET1 ARID5B ARHGEF12 ANKRD12 AKAP3 AGBL3 ABCD3 USP45 USP33 TMED5 STXBP4
SREK1 PLEKHF2 KIDINS220 GHR DCP1B COX11 COPB2 CCDC18 CCDC150 APOB ACTR8 ZSCAN9 WDR3 PRTG NOL8 GTF2H2C_2 GTF2H2C GOLGA4 GDAP2 COMMD2 CHRM2 CEP350 CENPP SMARCA5 PHF3
INTS9 HMBOX1 H2BC21 H2AC21 H2AC20 GTPBP8 ZNF281 TACO1 STXBP5 STT3B SLC38A2 SF3A3 RC3H1 PSMG1 PSMD6 KLHL12 HARS2 HARS1 H3C8 GSK3B DNAJA1 CACNA2D1 APTX TOX SRP72
SLC30A9 SEMA5B NAT10 GPN1 FMNL2 ERRFI1 ENPP2 ECHDC1 DRAM2 DCK CEPT1 CCDC121 BEST2 BCL10 APC ZNF596 SIRT4 SEC31A HNRNPA2B1 CPT2 CBX3 ARGLU1 TTC17 TMEM68 TGS1
TFPI2 TARS3 RPS3A PITPNB MINPP1 HEATR5A GTF2H2 SUCLG2 SRGAP3 SOCS5 SERINC3 RAMP1 PLCB4 PHOSPHO2 PBRM1 GNL3 FYN EML4 CFAP210 ANTXR1 ZNF780A XPA WDR48 UTP20 TMX3
TFIP11 SSX2IP SLC9B2 SLC44A1 SLAIN2 SDHAF3 SCN11A SCG3 SCAF11 RTCA PTPN4 PSMA3 PANK3 PACRGL OSBP2 NAALAD2 MED13L IFI27L1 GRPEL2 GAP43 FH ELP3 ELOVL4 EIF4A1 DSEL
DMTF1 DDX24 CPE CCDC14 CCDC102B BRINP3 BMS1 BCAT1 ARL14EP ZNF813 TSPYL1 STX17 SEMA6D RPL9 PTS LIAS LARGE1 GAGE8 GAGE2E GAGE2D GAGE13 EIF2AK4 E2F7 DSE DCUN1D5
CRPPA CDO1 CCNJL AGPAT5 ZNF45 STYX STAT1 SERPINB8 RPS20 RABGAP1L PPP2R3A LZTS2 IFT74 GORASP2 CLASP2 CAST CACUL1 C10orf88 BTG1 ASAH1 ACSL3 ZC3H12C TTC32 TSPAN12 SSPN
